Tuft Cells
Homo sapiens, Enrichr library PanglaoDB Augmented 2021

Set type: marker genes of a cell type
Resource: https://panglaodb.se/

Genes (136):
- ADGRE3 (adhesion G protein-coupled receptor E3)
- AIF1 (allograft inflammatory factor 1)
- ALOX5 (arachidonate 5-lipoxygenase)
- AOAH (acyloxyacyl hydrolase)
- APOBR (apolipoprotein B receptor)
- AQP9 (aquaporin 9)
- ASIC5 (acid sensing ion channel subunit family member 5)
- ATOH1 (atonal bHLH transcription factor 1)
- AVIL (advillin)
- BTNL8 (butyrophilin like 8)
- CAMK2B (calcium/calmodulin dependent protein kinase II beta)
- CASP5 (caspase 5)
- CD14 (CD14 molecule)
- CD24 (CD24 molecule)
- CD300A (CD300a molecule)
- CD300LB (CD300 molecule like family member b)
- CD300LF (CD300 molecule like family member f)
- CDHR2 (cadherin related family member 2)
- CEACAM3 (CEA cell adhesion molecule 3)
- CLEC10A (C-type lectin domain containing 10A)
- CSF2RB (colony stimulating factor 2 receptor subunit beta)
- CSF3R (colony stimulating factor 3 receptor)
- CTSS (cathepsin S)
- CXCR1 (C-X-C motif chemokine receptor 1)
- CXCR2P1 (C-X-C motif chemokine receptor 2 pseudogene 1)
- CYBB (cytochrome b-245 beta chain)
- DCLK1 (doublecortin like kinase 1)
- DRD3 (dopamine receptor D3)
- ESPN (espin)
- FABP1 (fatty acid binding protein 1)
- FCER1G (Fc epsilon receptor Ig)
- FCGR3A (Fc gamma receptor IIIa)
- FCGR3B (Fc gamma receptor IIIb)
- FFAR3 (free fatty acid receptor 3)
- FGL2 (fibrinogen like 2)
- FGR (FGR proto-oncogene, Src family tyrosine kinase)
- GFI1B (growth factor independent 1B transcriptional repressor)
- GNAT3 (G protein subunit alpha transducin 3)
- GNG13 (G protein subunit gamma 13)
- HCK (HCK proto-oncogene, Src family tyrosine kinase)
- HK3 (hexokinase 3)
- IGHA1 (immunoglobulin heavy constant alpha 1)
- IGHA2 (immunoglobulin heavy constant alpha 2 (A2m marker))
- IGHG1 (immunoglobulin heavy constant gamma 1 (G1m marker))
- IGHG2 (immunoglobulin heavy constant gamma 2 (G2m marker))
- IGHM (immunoglobulin heavy constant mu)
- IGHV1-18 (immunoglobulin heavy variable 1-18)
- IGHV2-5 (immunoglobulin heavy variable 2-5)
- IGHV3-15 (immunoglobulin heavy variable 3-15)
- IGHV3-21 (immunoglobulin heavy variable 3-21)
- IGHV3-23 (immunoglobulin heavy variable 3-23)
- IGHV3-7 (immunoglobulin heavy variable 3-7)
- IGHV3-74 (immunoglobulin heavy variable 3-74)
- IGHV4-59 (immunoglobulin heavy variable 4-59)
- IGHV5-51 (immunoglobulin heavy variable 5-51)
- IGKC (immunoglobulin kappa constant)
- IGKV1-16 (immunoglobulin kappa variable 1-16)
- IGKV1-17 (immunoglobulin kappa variable 1-17)
- IGKV1-5 (immunoglobulin kappa variable 1-5)
- IGKV1-9 (immunoglobulin kappa variable 1-9)
- IGKV1D-39 (immunoglobulin kappa variable 1D-39)
- IGKV2-24 (immunoglobulin kappa variable 2-24)
- IGKV2-30 (immunoglobulin kappa variable 2-30)
- IGKV3-11 (immunoglobulin kappa variable 3-11)
- IGKV3-15 (immunoglobulin kappa variable 3-15)
- IGKV3-20 (immunoglobulin kappa variable 3-20)
- IGKV4-1 (immunoglobulin kappa variable 4-1)
- IGLC1 (immunoglobulin lambda constant 1)
- IGLC2 (immunoglobulin lambda constant 2)
- IGLC3 (immunoglobulin lambda constant 3 (Kern-Oz+ marker))
- IGLL5 (immunoglobulin lambda like polypeptide 5)
- IGLV1-40 (immunoglobulin lambda variable 1-40)
- IGLV1-44 (immunoglobulin lambda variable 1-44)
- IGLV1-47 (immunoglobulin lambda variable 1-47)
- IGLV2-11 (immunoglobulin lambda variable 2-11)
- IGLV2-14 (immunoglobulin lambda variable 2-14)
- IGLV2-23 (immunoglobulin lambda variable 2-23)
- IGLV2-8 (immunoglobulin lambda variable 2-8)
- IGLV3-1 (immunoglobulin lambda variable 3-1)
- IGLV3-19 (immunoglobulin lambda variable 3-19)
- IGLV3-21 (immunoglobulin lambda variable 3-21)
- IGLV3-25 (immunoglobulin lambda variable 3-25)
- IL13RA1 (interleukin 13 receptor subunit alpha 1)
- IL17RB (interleukin 17 receptor B)
- IL1R2 (interleukin 1 receptor type 2)
- IL1RN (interleukin 1 receptor antagonist)
- IL25 (interleukin 25)
- IL4R (interleukin 4 receptor)
- IRAG2 (inositol 1,4,5-triphosphate receptor associated 2)
- IRF7 (interferon regulatory factor 7)
- ITGAM (integrin subunit alpha M)
- ITLN1 (intelectin 1)
- JAML (junction adhesion molecule like)
- JCHAIN (joining chain of multimeric IgA and IgM)
- KLF3 (KLF transcription factor 3)
- KLF6 (KLF transcription factor 6)
- LGALS9 (galectin 9)
- LILRA1 (leukocyte immunoglobulin like receptor A1)
- LILRB2 (leukocyte immunoglobulin like receptor B2)
- LYZ (lysozyme)
- MNDA (myeloid cell nuclear differentiation antigen)
- MPEG1 (macrophage expressed 1)
- MS4A6A (membrane spanning 4-domains A6A)
- MXD1 (MAX dimerization protein 1)
- NCF1 (neutrophil cytosolic factor 1)
- NCF1B (neutrophil cytosolic factor 1B (pseudogene))
- NCF1C (neutrophil cytosolic factor 1C (pseudogene))
- NCF4 (neutrophil cytosolic factor 4)
- NFAM1 (NFAT activating protein with ITAM motif 1)
- NREP (neuronal regeneration related protein)
- P2RX1 (purinergic receptor P2X 1)
- P2RY13 (purinergic receptor P2Y13)
- PLCB2 (phospholipase C beta 2)
- POU2F3 (POU class 2 homeobox 3)
- PTAFR (platelet activating factor receptor)
- PTGS1 (prostaglandin-endoperoxide synthase 1)
- PTPRC (protein tyrosine phosphatase receptor type C)
- RAC2 (Rac family small GTPase 2)
- RGS2 (regulator of G protein signaling 2)
- RIPK3 (receptor interacting serine/threonine kinase 3)
- RNASE6 (ribonuclease A family member 6)
- S100A9 (S100 calcium binding protein A9)
- SERPINA1 (serpin family A member 1)
- SIGLEC7 (sialic acid binding Ig like lectin 7)
- SOX9 (SRY-box transcription factor 9)
- SPI1 (Spi-1 proto-oncogene)
- SUCNR1 (succinate receptor 1)
- TAS1R3 (taste 1 receptor member 3)
- TLR8 (toll like receptor 8)
- TMEM176A (transmembrane protein 176A)
- TMEM176B (transmembrane protein 176B)
- TRPM5 (transient receptor potential cation channel subfamily M member 5)
- TSLP (thymic stromal lymphopoietin)
- TUBB (tubulin beta class I)
- TYROBP (transmembrane immune signaling adaptor TYROBP)
- VNN1 (vanin 1)
